GO term: alcohol binding
Species: Mus musculus
Database: Gene Ontology annotations
Description: Binding to an alcohol, any of a class of alkyl compounds containing a hydroxyl group.
Identifier: GO:0043178
Parent terms: is a small molecule binding
Child terms with annotated genes: inositol hexakisphosphate binding (5); cholesterol binding (52); retinol binding (8); thiamine binding (1); ethanol binding (2); inositol 1,3,4,5 tetrakisphosphate binding (5); inositol 1,4,5 trisphosphate binding (14)
Aspect: molecular function
Evidence codes: IEA electronic annotation; ISO sequence orthology

Genes annotated directly (1):
- Cdipt (CDP-diacylglycerol--inositol 3-phosphatidyltransferase): enables, ISO; IEA

Further genes annotated to more specific terms (84):
Adap1 Adap2 Adh4 Adh7 Anxa6 Apoa1 Apoa2 Apod Astn2 Cd81 Crp Cyp2w1 Cyth2 Erlin1 Fabp1 Gle1 Gpr155 Gramd1a Gramd1b Gramd1c Itpr1 Itpr2 Itpr3 Lrat Minar2
Mtor Nfe2l1 Ninj2 Npc1 Npc1l1 Npc2 Osbp2 Osbpl10 Osbpl1a Osbpl2 Osbpl3 Osbpl5 Osbpl6 Osbpl7 Osbpl8 Pikfyve Plcd1 Plcl2 Pmp2 Prkce Prom2 Ptch1 Rbp1 Rbp2 Rbp3
Rbp4 Rph3a Scap Scarb2 Scp2 Sidt1 Slc38a9 Smo Snap91 Soat1 Soat2 Star Stard3 Stard3nl Stard4 Stard5 Stard6 Sting1 Sult2b1 Syp Syt2 Tmem97 Tpk1 Trpc1 Trpc2
Trpc3 Trpc4 Trpc5 Trpc6 Trpc7 Tspo2 Vdac1 Vdac2 Xpr1
